Gene list: Human papillomavirus 116 E1 protein
Species: Homo sapiens
Database: Enrichr library Virus-Host PPI P-HIPSTer 2020
Set type: human proteins that interact, or are predicted to interact, with a virus or viral protein
Resource: http://phipster.org/

Genes (28):
- ATM (ATM serine/threonine kinase)
- BAG3 (BAG cochaperone 3)
- BRCA1 (BRCA1 DNA repair associated)
- CD8A (CD8 subunit alpha)
- ELAVL1 (ELAV like RNA binding protein 1)
- FN1 (fibronectin 1)
- GRB2 (growth factor receptor bound protein 2)
- NPM1 (nucleophosmin 1)
- RB1 (RB transcriptional corepressor 1)
- RBL1 (RB transcriptional corepressor like 1)
- RBL2 (RB transcriptional corepressor like 2)
- SFN (stratifin)
- SRC (SRC proto-oncogene, non-receptor tyrosine kinase)
- STAT1 (signal transducer and activator of transcription 1)
- STAT3 (signal transducer and activator of transcription 3)
- TAP2 (transporter 2, ATP binding cassette subfamily B member)
- TARS1 (threonyl-tRNA synthetase 1)
- TERF1 (telomeric repeat binding factor 1)
- TERF2 (telomeric repeat binding factor 2)
- TK1 (thymidine kinase 1)
- TP53 (tumor protein p53)
- VCP (valosin containing protein)
- YWHAB (tyrosine 3-monooxygenase/tryptophan 5-monooxygenase activation protein beta)
- YWHAE (tyrosine 3-monooxygenase/tryptophan 5-monooxygenase activation protein epsilon)
- YWHAG (tyrosine 3-monooxygenase/tryptophan 5-monooxygenase activation protein gamma)
- YWHAH (tyrosine 3-monooxygenase/tryptophan 5-monooxygenase activation protein eta)
- YWHAQ (tyrosine 3-monooxygenase/tryptophan 5-monooxygenase activation protein theta)
- YWHAZ (tyrosine 3-monooxygenase/tryptophan 5-monooxygenase activation protein zeta)
